Organism: Homo sapiens
Source: ChEA3, GTEx co-expression library
Content: the 300 genes whose expression follows the factor's most closely across GTEx samples

Co-expressed genes (300):
HOXC4, HOXC-AS2, HOXC5, HOXC8, HOXC-AS3, HOXC9, SHOX2, HOXC-AS1, HOXC10, VGLL3, HOXC11, PCDH18, CTHRC1, GPX8, TWIST2, LINC01117, RECK, PTGFR, TWIST1, EEA1, BICC1, MXRA8, LOX, LAMC1-AS1, FAP,
TRAM2, PRR16, DSE, PRRX1, PCDHGB4, MME, CD109, COL1A2, STAG1, GOPC, TMEM119, LAMC1, MMP14, LINC00517, OLFML3, PAPPA, HOXA10-AS, SIM1, KCNK2, RBM43, FBN1, DKK1, COL6A3, PCOLCE, LINC01426,
FKBP9, LINC01111, PTPN14, AGAP2-AS1, DTWD1, CLEC11A, MIR199A2, EPS8, LINC00619, HTR7P1, COL12A1, PCDHGA11, ABRAXAS1, LGALS1, DIRC1, CCBE1, CDK15, LINC00968, RCN1, ZZZ3, FKBP7, LINC02454, HOXD8, TBC1D23, EN1,
ADAMTS2, COL5A2, PRKD1, PODNL1, ADAM12, SPIN2A, LINC03124, GAS6-DT, IGF2BP2, CHML, EXT2, FRMD6, ANKRD28, ADAMTS5, HOTAIR, KIRREL1, AMOTL2, ADAMTS12, MYOF, OR7E12P, ANGPT1, LINC01956, EVC, SEPTIN11, FSTL1,
ADM, BNC2-AS1, SNAI2, DSEL, STEAP1B, CDH11, RFX8, CRIM1, POGLUT2, AXL, RCN3, MBTPS2, NT5E, KDELR3, EIF2AK4, TBX18, SMAD5, GNB4, HOXA6, EVC2, KCTD9, LRP1, CCN4, LOXL2, PROKR1,
COL1A1, FKBP10, TSSC2, SVEP1, KTN1-AS1, WNT5A, LINC01376, NID2, HMGXB4, CLMAT3, RPSAP52, SEC11A, WARS2, PCDHGA7, MFAP2, XPC, CD276, ACVR1, PXDN, LINC01960, ITGBL1, PCDHGA10, VIM, ANXA2, EDA2R,
CCDC80, ULBP3, LINC01119, XG, ANXA5, LINC01204, FZD2, AP4E1, LINC02257, TEAD1, HOXA7, ACBD3, KLHL20, WASHC5, IKBIP, DAB2, DNAJC13, WDR70, SLC38A2, BRIX1, CTSK, DNM3OS, FOXD1, STEAP1, SBF2,
PABPC5, HYCC1, TTC27, ADGRA2, ACKR4, VASN, PDGFRB, RASAL2-AS1, DOCK7, CALU, PCNX4, ARSK, PRIMPOL, YIPF5, GPR176, UTP20, LNCTAM34A, ZCCHC4, ZNHIT6, VIRMA, SMARCAL1, PCDHGB3, LINC01265, YY2, PARD3B,
FCF1, ZNF624, ALKBH8, TIGD6, PSG5, SOCS5, FBXW8, RECQL, SCAF8, ARNT, LYRM4-AS1, ZXDA, UTP25, DYNC2H1, IQCH-AS1, CHST14, P3H1, LMO7-AS1, TPM4, TMEM200A, RRAS2, OR1J4, SSR4P1, GEMIN5, LINC02202,
RUNX2, EVA1B, DCBLD2, ZNF623, RAI14, TNPO1, AZI2, TRAM1, TAF2, ZFHX4, SPART-AS1, SNX7, SWINGN, SLC24A1, GTF2H1, SMARCE1, TAF1B, CEMIP, FKTN, FAM87B, MAN2A1, PTX3, C6orf120, ASPH, RMND1,
ANKRD50, ZNF322, CDK4, NCK1, LAMA4, ZNF501, LINC00941, MTAP, HMGA2, GREM1, WASHC4, PSG1, MAML2, EMC1, VIT, MTX3, EPG5, POFUT1, RAET1E-AS1, LINC00607, COPZ2, SRGAP1, CSNK1G3, HOXD4, ABL2,
SETD7, ADAM9, GNG12, EXOC4, LINC02015, REV3L, DET1, HOXA-AS3, LIMA1, CHD9, TIMP2, SNAPC1, FBXL4, PCDHGA4, GCC2-AS1, PRKD3, FAM156B, EBF1, C9orf85, ALDH1L2, NOTCH2, FBN2, ZNF354C, PLEC, PWP1

Transcription factor: HOXC6 (homeobox C6)
